Transcription factor: SGSM2 (small G protein signaling modulator 2)
Species: Homo sapiens
Database: ChEA3 tissue library, pancreas
Content: genes co-expressed with the factor in samples of this tissue

Co-expressed genes (300):
TUBGCP6, ACAP3, MAN2C1, GGA1, MAU2, PLA2G6, SIN3B, FHIP2B, MAPK8IP3, PACS2, MZF1, SH2B1, TSPOAP1, CHKB, LZTR1, AP1G2, CPT1B, TEPSIN, ULK3, CXXC1, NISCH, TYK2, SGSM3, HDAC6, CUL9,
CABIN1, SPPL2B, NEURL4, ATG16L2, ZBTB48, PICK1, FAM193B, WASH2P, TP53I13, TMEM259, HDAC10, WASH6P, CICP14, AGAP6, ZSWIM8, TSC2, FCHSD1, IDUA, CROCC, APBB3, AKAP17A, ARFGAP1, TTLL3, CCDC57, HEXD,
ZNF692, PPIL2, ZNF513, PHYKPL, AHSA2P, PCED1A, PLXNB1, NEIL1, PILRB, ZNF335, DENND4B, USP20, PLXNA3, BRF1, CTBP1, CCNL2, TMEM175, MIB2, ZMIZ2, RHOT2, DGKQ, PPP6R2, ATP13A1, EME2, NPEPL1,
INTS11, TNS2, ZNF862, ZNF276, PNPLA7, HIP1R, ZDHHC8, AKAP8L, RP11-514P8.6, PI4KAP2, TECPR1, TAF1C, MTMR9LP, CAPN10, DOCK6, WDR6, CLASRP, RGL2, SH3GLB2, ECHDC2, PKD1, TRMU, TCIRG1, MIGA2, ZNF316,
SZT2, RALGDS, CHKB-CPT1B, ABCC10, YJU2B, GABBR1, ZACN, ARHGEF1, DNAH1, SELENOO, NSUN5P1, NCKAP5L, ABCA2, NBEAL2, MLLT6, ADAMTS13, KIFC2, AGER, SNRNP70, CFAP410, KMT2B, LMBR1L, SCNN1D, NUMA1, AGAP5,
AGAP4, IL17RC, ACADVL, CYP2D6, HGS, SLC25A29, DENND6B, CDK10, TBC1D17, FASTK, TOP3B, EML3, NPIPB5, ANAPC2, STK36, LENG8, AC093838.4, FAAP100, CLK2, CDK5RAP3, INPP5E, ABHD17A, KAT2A, RP4-800G7.2, PPP1R12C,
CAMTA2, ATG4B, PKD1P6, GOLGA8B, TLE2, PIDD1, SH3GL1P3, DMPK, E4F1, POLM, LLGL2, CC2D1A, NPIPB3, ACIN1, AGAP9, UBALD1, EGFL8, MTA1, MATCAP1, ENGASE, LRRC14, INPPL1, PTOV1, CDK3, FCSK,
NPIPA1, ACCS, TNFRSF14, CYBC1, ANKS3, WDR13, RP11-274B21.3, AP000347.2, CLCN7, CENPT, THBS3, ABCA7, MNT, ARRDC1, INTS3, ANO8, C1orf159, D2HGDH, MRI1, LMF2, LY6G5B, PLEKHH3, RTEL1-TNFRSF6B, RAB11FIP3, TRMT2A,
AGAP3, MTATP6P1, RBM5, MROH1, FAAH, ANKRD13D, LCAT, RGL3, RABEP2, WASH7P, BBS1, CLUHP3, PFKL, MXD4, RP11-949J7.8, COQ8B, UBA7, PER1, CHD3, NOTCH4, RFNG, ADAMTS10, WBP1, SPSB3, MYL5,
TMEM63A, RP5-966M1.6, MINK1, PLEKHM1P1, SHC2, SNED1, MAMDC4, TRABD, IL11RA, RAB40C, JMJD7-PLA2G4B, DUS1L, RECQL5, EXD3, TAFAZZIN, MUM1, GIGYF1, MAST2, UCKL1, FAM156B, PIGQ, DIP2A, SNAPC4, LIME1, KATNIP,
TRAPPC14, MC1R, STAT6, LRSAM1, AC145212.2, SPRN, INO80E, URGCP, OBSL1, NRBP2, LPIN3, ATN1, SLC49A3, CEP170B, FHOD1, ADCY4, DTX3, ASB16, MAP2K7, SBF1, SLC27A1, ZNF783, NOXA1, WASH3P, GTF2IP20,
TNK2, LPAR2, WDR90, TMEM198B, CIAO3, NEK8, ZFTRAF1, MED15, GSDMD, FLYWCH1, LZTS2, ARHGAP33, PAPLN, HDAC7, PCSK7, PABPC1L, GDPD5, LRRC75B, PSD4, RUSF1, TMC6, ZBTB17, MICAL1, MED24, CROCCP3
